REST (RE1 silencing transcription factor)
Homo sapiens, ChEA3 tissue library, brain

Content: genes co-expressed with the factor in samples of this tissue

Co-expressed genes (300):
EIF4E, ARID2, SKIDA1, SAR1A, PTBP2, TRA2A, CSNK1A1, MIER1, BAG4, BARD1, PAN3, CKS2, ANP32E, WTAP, MAPK1IP1L, THUMPD1, RP11-572P18.1, PHIP, MMS22L, NUP107, DCLRE1C, PPP6R3, SET, TOR1AIP2, KIF20B,
OCLN, CAPZA1, RO60, WEE1, STRN3, THRAP3, TLK1, SRSF10, ARF6, TRIM59, PAFAH1B2, SINHCAF, TMEM209, AASS, PPP1CB, MTF2, PRPF40A, TMEM33, LSM12, SRSF3, FAM76A, PAICS, ZNF286A, ECT2, G3BP1,
ZIC2, CASP2, CHP1, MRPL42, TOB1, LCLAT1, NDC80, NUSAP1, ANKRD10, NCAPG, CHD1, NR6A1, SALL4, TSPAN6, CBX5, RANBP17, EFNA5, CNOT9, C18orf54, KIF14, HMGA2, KIF23, FANCD2, ASPM, RRM1,
ADNP, MDM4, LBR, CENPE, DCP2, MTPAP, EIF3E, CXADR, H3-3B, TMEM41B, CKAP2, DLGAP5, AKAP13, SBNO1, THOC2, CENPK, CSTF1, TGFBR1, SRSF6, SREK1, PARD6B, HMGB2, SHISA2, PDK1, TTK,
MORF4L1, G2E3, N4BP2, SYNE2, EIF2S3, RP4-635E18.9, HELLS, TMPO, SFRP1, SMC4, ZFHX4, RPL7, IAH1, CDK1, TBL1XR1, CCNG1, SERINC5, PTTG1, HNRNPH1, GPC3, RAD51AP1, CDV3, NUP43, EFCAB3, CCNB2,
POGLUT1, TOP2A, SLX4IP, HMGN2, AEBP2, PSMA4, SRP9, LDHAL6CP, MOB1A, MPHOSPH9, BRCA2, ADH4, SMC3, ZNF518B, LDHB, MFAP2, KLHL28, IGDCC4, GNAI3, CTC-359D24.3, TECRL, CCNB1, ZNF286B, RDH16, ITGB3BP,
NHSL1, H2AZ1, RAD52, C1orf56, HMGB1, MCOLN3, BIRC5, CBR4, SLC30A7, DCAF13, TGIF1, SGO2, ZFP42, PDCD4, INTS6, ZNF121, BUB1, PAPOLA, EIF4EP2, ACSM2A, EML4, SSR1, CHD7, EYA3, PSMA2,
TNFRSF9, RARS2, DFFA, ZMYM1, XRRA1, USP3, TMX1, NBPF14, SLC16A1, NUP160, NEMP1, TMEM170A, GABPB2, HSD17B2, WDR36, ARHGAP11B, HSPD1, FIGN, NUDT19, PCLAF, TIA1, ABCB7, SMC2, WDHD1, RDX,
ORC3, EXOSC8, WNK3, CATSPERB, BZW1, XRCC5, ESPL1, ZNF43, HDAC2, TCF23, PRTG, ETNK1, NUP155, GALR1, CCAR1, KIF11, NUP37, FAM111A, RBMX, CDC25C, HSPE1-MOB4, KIR3DX1, OSTC, RBPJ, CEP162,
HBP1, DPH6, DELEC1, OTX2, TP53, RBBP4P1, RBBP6, MEIOC, ALG10B, PIAS1, MELK, C6orf132, ENAH, LINC02898, GSTP1, ZNF518A, CEP152, AMD1P4, CPSF3, CCDC14, PLK1, SASS6, RPL21, PSMA3, HIBCH,
SEMA3A, RP11-307A17.2, HMMR, PRR4, AP002962.1, GTF2E1, NIBAN3, MRE11, NUF2, PPP2R5E, HNRNPR, LYL1, PARPBP, RP11-153M7.3, CPN2, ELOVL6, COLEC11, ZNF714, CNOT2, FANCL, RBM15, CRYZ, NCMAP, TAF9B, GJC1,
ADAMTS6, RBL1, HTN1, ATAD5, DDX5, BRIP1, RP11-749H20.3, PMPCB, BNIP2, INSL6, PDS5B, CDCA2, SKA1, PSMD11, UBA6, GTF2IP7, WDR75, CREB1, CKAP2L, DCUN1D4, NAA15, SNRPGP10, ICE2, SLC5A1, PDE6A
